Organism: Mus musculus
Source: Gene Ontology annotations
Aspect: biological process
Evidence codes: IMP mutant phenotype; ISO sequence orthology; ISS sequence or structural similarity

Genes annotated directly (2):
- Cbarp: involved in, IMP PMID:24751537; ISO
- Fmr1 (fragile X messenger ribonucleoprotein 1): involved in, ISS; ISO

Genes annotated directly: involved in, ISO (6):
Cabp1, Cacna1f, Cacnb3, Gpr35, Map3k7, Oprl1

Further genes annotated to more specific terms (3):
- Calm1 (calmodulin 1)
- Calm3 (calmodulin 3)
- Dysf (dysferlin)

GO term: negative regulation of voltage-gated calcium channel activity
Any process that stops, prevents or reduces the frequency, rate or extent of voltage-gated calcium channel activity.
Identifier: GO:1901386
Synonyms: down regulation of depolarization-activated voltage gated calcium channel activity; down regulation of depolarization-activated voltage-gated calcium channel; down regulation of depolarization-activated voltage-gated calcium channel activity; down regulation of voltage gated calcium channel activity; down regulation of voltage-dependent calcium channel activity; down regulation of voltage-gated calcium channel activity
Parent terms: is a negative regulation of calcium ion transmembrane transporter activity; is a regulation of voltage-gated calcium channel activity
Child terms with annotated genes: negative regulation of high voltage-gated calcium channel activity (3)
